Organism: Homo sapiens
Source: Enrichr library Rummagene signatures
Set type: gene sets mined from supplementary tables of open-access papers
Resource: https://rummagene.com/

Labelled down (1477):
LZTR1, RERE, NOS3, RAB3D, GTPBP3, LRRC8A, POM121C, SREBF2, RAVER1, ITPRIP, TMPPE, SLC27A3, DPP3, GP6, TLE3, ADCY3, CRTC1, MROH1, LMTK2, KDM6B, SNRNP70, JARID2, NCLN, LILRA1, MAST3,
ATG9A, RAPGEFL1, NCS1, AMDHD2, AHDC1, MTCL2, SLC27A4, MNT, ITGA2B, CEACAM3, MSL1, VPS53, CBFA2T3, LILRA4, TLDC2, PILRB, CLSPN, MARK2, SART1, ALPL, INTS3, ASIC3, WDR24, CCNK, GMIP,
CISH, TMEM175, ADAR, KIFC2, KCNK6, RHOBTB2, KMT2B, ARAP1, ZNF142, SUSD6, SLC22A23, AP5Z1, DYNC1H1, CDH23, PTPN18, PRICKLE4, FMNL3, SAFB2, NCF1C, FGD3, KIF3C, ACTB, WDR55, ST3GAL2, GCN1,
SF3A2, MAST2, DVL3, PSTPIP2, PHETA1, SETD5, LRFN4, CAMP, PSG6, TNFRSF13C, CNTROB, CLASP1, ARHGAP45, ZNF395, ALAS1, KCNAB3, CCDC97, DDX17, WSB1, MED22, NDE1, FASN, NUP188, TBC1D10B, PPFIA4,
COASY, QSOX2, FHL3, OSCAR, SSH3, ARID1A, CEP104, AURKB, MYH9, SLC68A1, CTDP1, TRIM39, SBF1, SACK1H, SMAD7, GFI1, OPLAH, ZSCAN18, NLRP6, ARHGAP26, PRKACA, RBM14-RBM4, SH3BP1, UBN1, FERMT3,
SMARCC2, MLXIP, INCENP, SLC16A13, AKAP8L, CTNS, EPHX1, CUBN, CABLES2, SACK1G, TIMP3, UBE2O, KMT2E, NECTIN1, ADAM8, IGF1R, ZFYVE26, CHAF1B, SMG5, PC, TROAP, PLCB3, ADAM15, PSG1, GGA3,
SLC66A1, SLC17A9, CPNE2, USB1, ZSWIM8, ATG4D, KIF1B, CLUH, ITGA7, FBRS, EMC1, LILRA3, TRIO, LRRC4, DOHH, TNIP1, SUFU, LATS2, DNM2, MED24, NAV1, MINDY1, LIM2, MAVS, MYBL2,
SMARCD1, LPAR5, NHERF4, DNHD1, H6PD, SH3BP2, VPS9D1, RILPL1, PLXNA2, PAQR6, LRP3, RASGRP4, ARMC7, SF1, EML2, IMPDH1, LRCH4, WASF2, PLEKHG4, GAS7, RDH5, STOX2, SUGP2, ANPEP, SLC25A10,
TBCD, MCM5, NEK6, CRAT, NLRC5, FAAP100, INTS1, DNAJC5, LILRA6, NFRKB, TAC4, GPI, TRERF1, TYMP, GGT5, BCL6, PPM1H, PLPP3, LRP10, H3C13, TAF1C, FHIP1B, ZNF777, CEP164, PSG9,
ASF1B, UBTF, NDST2, SRRM1, ACO2, RAB11FIP4, LGALS12, HNRNPUL1, FLYWCH1, ITPR3, HIRA, HSPA1B, ADGRF3, SESN2, HDAC7, PEAK1, PLCB2, SHISA7, LMNB2, TAPBP, AP5B1, SIN3B, MST1R, KATNIP, NLRP12,
GRAMD4, CASC3, HOOK2, MICALL1, MOV10, MAML3, SLC6A6, SHROOM1, AXIN1, MICAL1, AEBP1, MINK1, PHF2, CCDC88B, PSG3, NFKB2, PIK3CD, AOC2, ALOX15, ZNF324B, FCSK, RAD54L, SPHK2, ADCY7, BICRA,
ZZEF1, ATP2A3, PLEKHM1, CEACAM7, MAP1LC3A, LY6G5B, SCARB1, TAB1, MYO1F, MAN2B2, STK11IP, MBD1, MYO9B, C2CD2L, SLC26A11, ZNF526, ANXA11, NCF4, CLSTN1, LARGE2, DENND1C, CCHCR1, KMT2D, GADD45G, ESRRA,
AARS2, ARHGAP35, GPR84, ATXN7L1, TAF8, ARHGEF5, CASZ1, DEPDC5, CNNM4, AP1B1, MICB, CENPT, XKR5, STK40, MUS81, SMARCA4, SAP25, SMTNL1, ZNF276, GSN, ADGRL1, MSRB3, NBEAL2, TRIM26, BAIAP3,
CAPN12, TGFB3, ZFP36, ZNF362, GIGYF1, UPK3BL1, GK5, SGTA, IL11RA, DGKQ, TP53INP2, ZNF384, NADK, FZR1, NPRL3, NLRX1, KLF5, SLC35E2B, DHDDS, MOSPD3, TGFB1, H2AX, MKNK2, NF2, POLR1A,
ACAP1, CPXM1, MADD, BAZ2A, DHX34, FBXO41, TLN1, PTPN23, PRKCD, NRBP2, VGLL4, MICAL3, MMP24, ANKRD33B, TESMIN, ACAP3, RNF24, TLN2, TICRR, PLXND1, WNT5B, HDAC4, RBM33, CC2D1B, TRIM56,
ATF6B, ASXL2, NOCT, H1-10, MAP3K10, GRINA, PLPPR2, DOP1B, MIER2, TRIM16L, RELA, TJP2, DNMT1, IPO4, FAM110B, CTXN2, RCC2, KCNE1, RIPOR3, PKP4, HDAC10, ATP13A2, PAQR4, AGAP2, BACE1,
FBXO10, TKFC, PISD, MICAL2, STXBP2, UNC5CL, RGS14, VSIG10, CARMIL2, ATXN2L, HSF1, GNB3, MEFV, CPSF1, ANKS1A, DCAF7, PLBD2, CORO7, APOL2, CDK12, PFKFB3, HIPK2, LRFN1, ZC3H3, APBB1IP,
DCDC2B, PITPNM2, MAFK, H3C15, ATP6V0A1, SYTL1, SUPT5H, ATG2A, UHRF1, MAP7D1, SCARF1, P2RY2, GRN, SP2, STAT6, BAG6, DTX2, MTSS2, CLDN15, ALOX12, CPSF7, MIB2, GTF3C1, P2RX1, GPR162,
CLPTM1, GRAMD1B, MLLT6, HS6ST1, TLR9, YWHAH, PKN3, CYP4F3, EHD1, SLC23A2, DCTN1, SEC61A2, APC2, APOL1, AGPAT1, TBC1D8, ADD1, GRAMD1A, POFUT2, MED16, SLC44A2, ZC3H7B, GRB10, PIGL, PGAM2,
FHDC1, LRWD1, LASP1, HERC2, BAHCC1, STAT5B, GLT1D1, ZBTB47, PTBP1, CNTNAP3B, EZH1, B4GALT5, SPTBN1, BRD4, YEATS2, STIMATE, TCF7L2, ING5, CRACR2B, RCOR1, ITGA5, NOTCH1, POM121, WIZ, EEPD1,
DIDO1, VPS18, OSBPL7, PLOD1, SLC7A5, FRS3, PLCD1, TIMP2, MGRN1, CNNM1, SPOCK2, DENND4B, MBD6, PI4KB, CBL, RCN3, PROX2, PAK4, ARHGAP1, FZD9, STK35, NUAK2, CAMK1D, PPARD, MACF1,
TRIM62, KDM2A, PACS2, WIPF2, SYNE3, POLG, RPAP1, IRF5, LRP1, FAM219B, PLCG2, LILRB1, LARP1, CASS4, FADS2, SEC14L1, TTC7B, PCNX3, LAMP3, DHX37, PRR14L, GPR55, MED15, TRAIP, DEPP1,
OSGIN1, SPN, AKAP13, ABLIM3, TMEM131, RPRD1B, POC1A, WDTC1, SPRN, SLC26A6, UBALD1, ANXA9, TMEM259, EFHD2, NLRP1, WBP2, AKNA, ERFE, SLC8A3, FYCO1, NOMO1, HDAC5, GON4L, NID1, BCR,
SGSM2, AMBRA1, HGS, ZCCHC3, VAV1, TOM1L2, KLF7, FOLR2, HROB, ABHD16B, KY, SELENON, PLEC, ZNF282, SYNE4, FOSL2, PBX2, GATA3, CEBPA, MAFG, BRD2, ARHGAP17, TBKBP1, EPS15L1, RBM19,
GP1BA, ACTN4, DYRK1B, CPT2, USP35, PXDC1, SRRM2, MLLT1, NCOA6, F12, NFAM1, HS1BP3, OTUD3, TMEM150B, RPTOR, PPRC1, LTBP4, USP42, ATP13A1, SPDYE4, DAPK1, CUL7, TEP1, SMPD4, ZDHHC8,
NSUN5, PCDH17, PSG8, USP19, CHD7, TNRC18, PADI2, CAD, FES, SLC2A4, GLI1, TOB2, SLC45A4, GTPBP2, SYNGAP1, FGFR1, PLEKHM3, ANKLE1, JRK, DMPK, ACTN1, PSG4, RAB19, RHOB, POLD1,
GRK2, TNFRSF8, CARM1, FRMD4A, TMOD4, BRPF1, BAIAP2, SOCS1, KDM4B, PLIN5, CDK11A, XYLT2, TUBGCP6, ITIH4, ADGRD1, MYO19, ADGRE5, OGDH, RTN4RL1, SAMD4B, RCCD1, CDC6, FAM78A, PIK3R6, EPN1,
PPP1R12B, GYS1, RUBCN, PNKD, BAP1, FANCA, ITIH3, NUMA1, ATP8B2, KCTD13, EHMT2, RRBP1, HK3, TPCN1, CYP2S1, ZNF696, LINGO3, CSF1, ZNF865, LRSAM1, IGSF9B, ANKRD13B, SLC12A4, SYNJ1, DOCK5,
ATP2A1, CLIP2, POM121B, CEACAM4, EFEMP2, MIDN, TIRAP, UBAP2L, ARID3A, SZT2, FLII, CARNS1, CMTR1, FKBP9, SLC25A42, CHTF18, PPP1R12C, FSTL3, MNMIP1, UBR4, SCAF1, PML, PHF12, ADAMTSL4, ABCC6,
SIPA1L1, NR1D1, TOP3A, PNPLA2, TSHZ3, SPATA2, FRMD8P1, AP3D1, MRI1, SPATC1, ANO8, PTK2B, ABHD2, ZNF512B, ZNF513, SLC19A1, FBXL18, WDR62, ACLY, CBX6, CBX7, APOBR, ADGRE2, CDHR2, FOXK1,
KDM3B, SLC75A1, ZMIZ2, GAB4, CES2, LRRC45, CNTNAP3, CHD3, TRABD, SLC49A3, SRCAP, DPP9, SYVN1, WDR5, ZC3H12D, LTBR, KLF13, SH2D3C, VAC14, CNOT3, TNFRSF1B, SNTB2, RAD54L2, UBXN11, CEP131,
TRAPPC14, DDR1, MAN2C1, CCAR2, TECPR2, CHAMP1, RARA, DOK3, MGAT4B, MAPK7, RGP1, OPA3, ZBP1, CDC42EP2, AMIGO3, SNED1, FBXO46, TRRAP, ZYX, SLC9A1, KIF7, DIAPH1, NELFA, TSC1, ZNF784,
ZC3H18, PLIN4, CENPO, SLC51A, LIMK1, SLC35C1, ZNF609, CIZ1, SH2B2, STAT2, CDC25A, SIPA1L3, SRRT, RSKR, MICA, MIGA2, ZNF679, HIC2, REEP4, CCDC9, TBC1D13, TNS3, SERINC2, PLEKHG2, NOL6,
EXTL3, GPATCH8, RECQL5, MAML1, GDPD3, LILRB2, CABIN1, EML3, FBXL19, PRUNE2, DNMBP, ADCY9, NDOR1, GAB2, ZNF735, NCF1, RAPGEF1, UBE4B, KIF11, PGPEP1, DGKZ, GPR132, OAS3, PHF21A, POU2AF1,
SUN2, CEACAM5, AOC1, CRISP2, SKIC2, ADCY4, KIF24, CITED2, ACIN1, RFX2, XPO6, ZFAND3, ATXN7L3, PABPC1L, NPHP4, SIPA1, POLE, SLFN13, SRGAP2, MAMDC4, VAT1, CCDC78, HOMEZ, UPF1, PIP5K1C,
ABCC1, ZER1, SKI, RNF216, RPRD2, HSPA1A, PNPLA1, KLHL35, EIF2AK2, ARHGEF11, TMEM201, UBXN7, XAB2, LPAR2, DNAAF9, BHLHE40, CSAD, ITGAL, SLC38A7, KCNK5, DZIP1L, IL4R, ASB1, ABCA13, CDT1,
SSH1, HTT, IFFO1, HYOU1, TRIM58, EIF4ENIF1, TMEM63A, KL, PANX2, RAI1, POLR2A, SLC2A5, ZMIZ1, PRR12, POLQ, LRRC25, KCNH3, SOCS7, GRIN3B, ATF7, STRIP1, RNPEPL1, PDPK1, TNFAIP1, HGSNAT,
ZNF574, SMURF1, UNK, SIGLEC6, IP6K1, SBNO2, PIP4K2C, MMP14, TAOK2, CDCA8, FAM219A, NFE2L1, ARHGDIA, RXRA, PXN, FAM193B, ITGB3, PTPN1, PTPN7, NCAPD2, RHBDF2, CDC42EP4, CXCR5, MVB12B, SETD1B,
EDC4, CEACAM6, MTF1, NFATC2IP, ZNF446, RGL2, ARHGEF17, RUSC2, NOS1AP, RECQL4, RFX1, FGFRL1, CROCC, CEACAM1, GABBR1, TTYH3, KMT2C, IER2, ECE1, NDST1, LARP4B, PELP1, HECTD3, CSNK1D, HAUS5,
DGKD, ELMO1, LAMP1, TMCO4, CUEDC1, ZNFX1, RFLNB, VWCE, ZNF629, HIP1R, TSPAN18, NUDT19, JDP2, DDI2, VAV2, PEX14, PDPR, MEIS1, ATP9A, XYLT1, CIT, MAP2K3, RNF213, TICAM1, JUP,
CRACDL, TRAPPC9, NATD1, WDR81, CARD14, AUNIP, KANSL1, CNTNAP3C, PHLPP1, CREB3L2, TNFRSF9, ARAP3, PDLIM7, LTB4R2, ZNF407, SLX4, PLXNB2, MTA1, RABEP2, PEX6, PPP6R2, FAM43A, ATG16L2, MAU2, TNF,
SH3GL1, LILRB5, TMEM63B, CDC42BPB, C5AR2, ZFAT, NME8, SEMA4D, MEGF8, SLC5A2, GTPBP1, CDH1, MYBBP1A, PKN1, SIGLEC5, PPP1R15A, ARHGAP33, IQCE, CAMTA2, ITPKB, ACVR1B, PRPF8, BICD2, PI4KA, FXR2,
KHSRP, IFFO2, QSOX1, RAD23A, TCOF1, TRIM11, TMC6, ATXN1L, TP53I11, HIP1, PLCD3, USP36, GPC2, SLC25A45, FURIN, MAP3K3, SMAP2, FMNL1, TEKTIP1, SIRPA, TCHP, PHC2, FOXJ2, ACCS, CILP2,
TMEM214, SF3A1, RRM2, MAP3K14, NSD2, CARD9, NOP9, NOMO3, ALX3, ALOX5, CRAMP1, QRICH2, TRIM16, ST14, RBM14, MAP2K7, MAN2A2, USP20, TUBB4A, ENGASE, ERN1, TTLL12, CCDC125, ZFHX2, ZNF506,
NOC2L, FZD5, ZNF768, FUS, FRMD8, ABCC10, FAM53B, SLC35F6, ZNF385A, TBC1D2B, CCNF, C1RL, UNC93B1, CTTN, ANKRD52, ARHGEF40, SPEN, SNAPC4, CDK11B, MON1B, ZNF628, SYNPO, DOCK2, SPTB, NECTIN2,
DPF2, NOMO2, NFIX, PLEKHM2, VEGFA, MSMP, CC2D1A, RALGAPA2, PPP1R37, SYCE2, USP22, PRKCSH, ESPNL, DNASE1, BCL9L, SEC31B, ORAI3, LDLR, PRKDC, KMT5A, RNF19B, NHERF1, PEAR1, ZNF319, ULK1,
TMEM79, GFOD1, COL9A2, DNAH17, DLEC1, ABL1, BATF2, ZNF687, SPINT1, ZNF324, TONSL, SAP130, PIEZO1, CACTIN, PDXK, ZNF341, FLNB, LMNA, ANAPC2, IGF2BP1, TJAP1, IRF1, DLGAP4, CREBBP, MYO7B,
AOC3, KRABD3, ILF3, CD33, LONP1, NCF1B, CPTP, GARIN1A, ZNF316, MOGS, CLDN9, GORASP1, ACAD10, SLC43A2, UBE2C, NCDN, KCNC3, SSBP3, MYADM, GNAI2, FN1, PDPK2P, CPT1B, MRTFA, PSG7,
ATP7B, B4GALNT3, NSUN5P2, MATCAP1, ITSN2, EWSR1, MAP4, H3C14, E2F1, INPP5D, LILRA2, STK11, LSM14B, NRROS, PNPLA6, KLHL21, MYO18A, BRF1, PLEKHO2, SEC24C, VPS37C, NIBAN2, CRACD, MYH7B, PPP1R10,
ALDH3B1, CLASRP, GOLGA2, PRRC2C, COL6A2, STEAP3, SPRYD3, KCNAB2, SORBS1, AIFM3, FAM193A, MMP25, PVR, TRIM66, NUCB1, NXF1, GMEB2, DHX38, DNAH1, ELL, TOLLIP, VAMP1, CLEC12B, TTLL3, MFN2,
SEMA6A, SFI1, MAP1S, ZNF746, CIC, TRIM28, SLC8B1, SLFN11, STAB1, NACC2, CUX1, PLEKHG3, MYO15B, ARHGEF18, PRR14, SETD1A, NYNRIN, ATN1, IRF2BP1, MGLL, AP2A1, CRISPLD2, SLIT1, MTHFR, GPR68,
DOT1L, FBRSL1, LENG8, CXXC1, MEF2D, DGKG, PLA2G4C, ZNF414, SPI1, UAP1L1, EEF2K, SLIT3, MED25, EPAS1, NSD1, GATA2, LRRN2, PPP1R9B, EIF4G1, IRF2BPL, MXD1, WDR6, PPL, CLCF1, LPCAT4,
ZNF692, CNNM3, TAF6, ZNF598, RASAL3, FOXP4, HCN2, IGF2R, PLAGL2, THRA, PHRF1, MYO7A, IQSEC1, STAT3, BPTF, PHLDB1, ARID3B, ADAM19, MIDEAS, TUT4, FOLR3, PYGL, MOB3A, ZNF486, ZNF710,
NOTCH2, KIF1C, SNX27, SPTBN2, DMTN, STRN4, IL17RA, KAZN, SLC22A14, ATP11A, U2AF2, CD82, SRPRA, CORO2A, ZNF335, CLCN6, SHKBP1, REC8, SH2B1, PTPRJ, MARK4, SPTAN1, CTC1, ABCG1, HLX,
PYGO2, ARNT2, LTC4S, PPP6R1, KIFC1, LIPH, EME2, PRRC2A, SUPT6H, MCM3AP, HECTD4, ZNF722, PPM1F, BRD3, VDR, GATAD2A, LSR, SNAI3, CRYBG2, ATP2A2, CA4, ZNF516, SLC12A9, CTDSPL, VAMP2,
SH3BP5L, GPR107, ABTB2, TTLL7, PKD1, SLC4A2, NICN1, NCKAP5L, DGCR2, CD93, SIGLEC14, TMEM184B, PMS2, PABPN1, NCBP3, SOX12, INAVA, ORAI2, ZMYND19, ANKFY1, TRAPPC12, AP2A2, KDM8, NUP62, SLC35E2A,
ALS2CL, DYSF, FKRP, ANKDD1A, CMIP, ZBTB40, LETM1, PLAGL1, CHD8, DAXX, RANBP10, YY1AP1, MVP, PGLYRP1, ZC3H4, SAMD1, YLPM1, PRDM2, RHOT2, LIG1, INPPL1, RABL6, ACACA, FAM168A, MTOR,
NPLOC4, ATF5, SVIL, ZNF592, PPIL2, PTGES, TBC1D2, FHOD1, SMCR8, RBM38, RNF31, ACHE, LRRC3, INKA2, DENND3, TRIM41, CTSD, MEN1, SRF, KRI1, ZSWIM9, LOXL3, SF3B4, GAPVD1, TCF19,
GFOD2, CBFA2T2, CITED4, TRANK1, UVSSA, IL2RB, CHAF1A, PFAS, PTPRS, PIAS4, TELO2, CARD11, BSG, OTOF, SCO2, RAB43, TTC7A, ANK1, KIAA0513, KREMEN1, TEPSIN, C2CD3, ARHGEF2, AGO1, AP1M1,
MAN2B1, ZNF462

Gene list: PMC9473489-CTM2-12-e990-s010.xlsx-five Down DEGs list-Unnamed 2
Study: PMC9473489
